Organism: Caenorhabditis elegans
Source: WormEnrichr library GO Biological Process AutoRIF
Set type: genes linked to the term through PubMed papers that mention both

Genes (154):
npr-28, nlp-12, srb-13, ins-7, hlh-30, nrx-1, kin-2, npr-5, trp-4, acr-2, irk-1, npr-9, daf-14, unc-129, ins-11, sma-2, rho-1, pde-2, zag-1, rbf-1, dbl-1, sbt-1, flp-5, mef-2, flp-11,
lig-4, aptf-1, flp-7, flp-6, daf-9, tax-2, nipi-3, daf-3, egl-21, sel-2, gcy-18, flp-10, daf-36, flp-17, tax-4, npr-1, ser-7, daf-8, gcy-23, mxl-3, unc-73, aex-2, lon-2, nlp-1, bli-4,
cav-2, atfs-1, gcy-31, daf-2, ceh-23, unc-36, ceh-10, cnb-1, flp-21, cnc-2, dop-1, nlp-24, flp-2, daf-16, pmk-1, nlp-20, cmk-1, glr-5, gpn-1, sek-1, tyra-3, nlg-1, daf-4, gcy-35, egl-17,
ser-5, gcy-8, nhr-8, flp-19, nlp-7, pdfr-1, egl-6, sir-2.1, kin-29, dat-1, glr-1, gst-10, ncs-1, dve-1, gsa-1, unc-31, snt-2, unc-2, ocr-2, unc-13, atgl-1, frpr-18, daf-7, osm-9, crh-1,
dpy-31, mod-1, hif-1, npr-18, nhr-69, ser-6, sma-6, adt-2, ser-3, npr-17, ttx-3, eat-2, flp-1, daf-1, exp-1, daf-12, flp-18, nlp-40, fbn-1, mua-3, npr-22, ckr-2, octr-1, gcy-9, sra-11,
sup-17, F46C5.9, pde-1, srh-234, daf-28, warf-1, flp-32, ins-1, nlp-29, dpy-17, rheb-1, cup-4, flp-20, pdf-1, pifk-1B, gcy-33, nlp-9, sma-4, nlp-3, egl-3, sod-3, ins-6, skn-1, cha-1, tax-6,
glb-5, ceh-28, npr-4, exp-2

Set: neuropeptide signaling pathway (GO:0007218)
